Organism: Rattus norvegicus
Source: Gene Ontology annotations
Aspect: biological process
Evidence codes: ISO sequence orthology

Genes annotated directly (1):
- Clstn3 (calsyntenin 3): involved in, ISO

GO term: negative regulation of lipid droplet fusion
Any process that stops, prevents, or reduces the frequency, rate or extent of lipid droplet fusion.
Identifier: GO:0160078
Parent terms: is a negative regulation of organelle organization
Regulates: negatively regulates lipid droplet fusion
